Organism: Homo sapiens
Source: Probes & Drugs

Targets (7):
- MAOA (monoamine oxidase A): biochemical pActivity 4.71; cellular pActivity 4.36
- MAOB (monoamine oxidase B): inhibitor, antagonist; biochemical pActivity 7.23; cellular pActivity 7.64; drug target
- SCN1A (sodium voltage-gated channel alpha subunit 1): biochemical pActivity 5.09
- SCN2A (sodium voltage-gated channel alpha subunit 2): biochemical pActivity 5.09
- SCN3A (sodium voltage-gated channel alpha subunit 3): biochemical pActivity 5.09
- SCN9A (sodium voltage-gated channel alpha subunit 9): biochemical pActivity 4.24
- SIGMAR1 (sigma receptor chaperone 1): biochemical pActivity 7.71

Compound: SAFINAMIDE
